Organism: Dictyostelium discoideum
Source: Gene Ontology annotations
Aspect: molecular function
Evidence codes: IEA electronic annotation; ISS sequence or structural similarity

Genes annotated directly (2):
- dgat1 (diacylglycerol O-acyltransferase 1): enables, IEA; ISS
- dgat2 (diacylglycerol O-acyltransferase 2): enables, IEA; ISS

GO term: retinol O-fatty-acyltransferase activity
Catalysis of the reaction: acyl-CoA + retinol = CoA + retinyl ester.
Identifier: GO:0050252
Parent terms: is a acyltransferase activity, transferring groups other than amino-acyl groups
